Organism: Homo sapiens
Source: Human Phenotype Ontology gene annotations

Genes with this phenotype in their diseases (312):
- SCNN1G (sodium channel epithelial 1 subunit gamma): Liddle syndrome (ORPHA:526, frequent)
- APC2: Sotos syndrome (ORPHA:821, occasional)
- HOXA13: hand-foot-genital syndrome (OMIM:140000)
- MDH2: Hereditary pheochromocytoma-paraganglioma (ORPHA:29072, occasional)
- NPHP1 (nephrocystin 1): Joubert syndrome with renal defect (OMIM:609583, 1/2); Senior-Loken syndrome 1 (OMIM:266900, 1/8); Joubert syndrome with renal defect (ORPHA:220497, occasional)
- JAK2: Budd-Chiari syndrome (ORPHA:131, occasional)
- PRPS1: Severe phosphoribosylpyrophosphate synthetase superactivity (ORPHA:411543, frequent); Mild phosphoribosylpyrophosphate synthetase superactivity (ORPHA:411536, occasional); phosphoribosylpyrophosphate synthetase superactivity (OMIM:300661)
- RFC2 (replication factor C subunit 2): Williams syndrome (ORPHA:904, frequent)
- COL4A1: HANAC syndrome (ORPHA:73229, very frequent); autosomal dominant familial hematuria-retinal arteriolar tortuosity-contractures syndrome (OMIM:611773, 5/14)
- SMARCAL1: Schimke immuno-osseous dysplasia (OMIM:242900)
- TBX18: congenital anomalies of kidney and urinary tract 2 (OMIM:143400, 2/12)
- SMC3: Cornelia de Lange syndrome (ORPHA:199, occasional)
- TTC21B: Jeune syndrome (ORPHA:474, occasional)
- GLA: Fabry disease (OMIM:301500, 21/754); Fabry disease (ORPHA:324, very frequent)
- FANCA: Fanconi anemia (ORPHA:84, occasional)
- UBE2T: Fanconi anemia (ORPHA:84, occasional)
- VPS37D: Williams syndrome (ORPHA:904, frequent)
- CORIN (corin, serine peptidase): Preeclampsia (ORPHA:275555, frequent)
- MT-CO3: Genetic recurrent myoglobinuria (ORPHA:99845, frequent)
- APOE: lipoprotein glomerulopathy (OMIM:611771)
- OCRL: oculocerebrorenal syndrome (OMIM:309000); Oculocerebrorenal syndrome of Lowe (ORPHA:534, very frequent)
- FAH: tyrosinemia type I (OMIM:276700)
- IFT80: Jeune syndrome (ORPHA:474, occasional)
- PHYH (phytanoyl-CoA 2-hydroxylase): Adult Refsum disease (ORPHA:773, occasional)
- CHRM3: Prune belly syndrome (ORPHA:2970, frequent)
- MST1: Primary sclerosing cholangitis (ORPHA:171, occasional)
- PAN2: developmental delay with variable cardiac and renal congenital anomalies and dysmorphic facies (OMIM:621384, 1/1)
- ZNFX1: immunodeficiency 91 and hyperinflammation (OMIM:619644, 4/15)
- GATM: Fanconi renotubular syndrome 1 (OMIM:134600)
- SDCCAG8: Bardet-Biedl syndrome 16 (OMIM:615993)
- IRAK1: Pediatric systemic lupus erythematosus (ORPHA:93552, frequent)
- IFT27: Bardet-Biedl syndrome 19 (OMIM:615996, 6/23)
- ZNF423: Joubert syndrome with oculorenal defect (ORPHA:2318, occasional)
- ERCC8: Cockayne syndrome type 3 (ORPHA:90324, occasional); Cockayne syndrome type 1 (ORPHA:90321, occasional); Cockayne syndrome type 1 (OMIM:216400)
- CFHR5 (complement factor H related 5): C3 glomerulonephritis (OMIM:614809, 15/28)
- KIAA0586: Joubert syndrome with Jeune asphyxiating thoracic dystrophy (ORPHA:397715, occasional)
- AGXT: primary hyperoxaluria type 1 (OMIM:259900, 1/1)
- MAD2L2: Fanconi anemia (ORPHA:84, occasional)
- APRT: adenine phosphoribosyltransferase deficiency (OMIM:614723, 1/1); Adenine phosphoribosyltransferase deficiency (ORPHA:976, frequent)
- SDHAF2: Hereditary pheochromocytoma-paraganglioma (ORPHA:29072, occasional)
- MEFV: Behçet disease (ORPHA:117, occasional); familial Mediterranean fever, autosomal dominant (OMIM:134610, 2/5)
- PKD2: Autosomal dominant polycystic kidney disease (ORPHA:730, very frequent); polycystic kidney disease 2 (OMIM:613095)
- PTPN22 (protein tyrosine phosphatase non-receptor type 22): Giant cell arteritis (ORPHA:397, occasional); Granulomatosis with polyangiitis (ORPHA:900, occasional)
- WT1: WAGR syndrome (OMIM:194072, 10/46); Frasier syndrome (ORPHA:347, frequent); nephrotic syndrome type 4 (OMIM:256370)
- CCNQ: Syndactyly-telecanthus-anogenital and renal malformations syndrome (ORPHA:140952, frequent)
- CPT2: Late-Onset Carnitine Palmitoyltransferase II Deficiency (OMIM:255110, 5/28); carnitine palmitoyl transferase II deficiency, neonatal form (OMIM:608836, 1/1); Carnitine palmitoyl transferase II deficiency, myopathic form (ORPHA:228302, occasional); 1 more
- DYNC2I2: Jeune syndrome (ORPHA:474, occasional)
- SCNN1A: Liddle syndrome (ORPHA:526, frequent)
- DNAJB11: polycystic kidney disease 6 with or without polycystic liver disease (OMIM:618061); Autosomal dominant polycystic kidney disease (ORPHA:730, very frequent)
- PEX7: Adult Refsum disease (ORPHA:773, occasional)
- RNU7-1: Aicardi-Goutieres syndrome 9 (OMIM:619487, 1/16)
- VANGL1 (VANGL planar cell polarity protein 1): Caudal regression syndrome (ORPHA:3027, occasional)
- SLC30A9: psychomotor regression-oculomotor apraxia-movement disorder-nephropathy syndrome (OMIM:617595, 4/6)
- SOX18: hypotrichosis-lymphedema-telangiectasia-renal defect syndrome (OMIM:137940)
- LIMK1 (LIM domain kinase 1): Williams syndrome (ORPHA:904, frequent)
- FASLG: Autoimmune lymphoproliferative syndrome (ORPHA:3261, very rare)
- KLRC4: Behçet disease (ORPHA:117, occasional)
- OBSCN: Genetic recurrent myoglobinuria (ORPHA:99845, frequent); rhabdomyolysis, susceptibility to, 1 (OMIM:620235, 2/6)
- SLC5A1: Glucose-galactose malabsorption (ORPHA:35710, occasional)
- IFT140: Autosomal dominant polycystic kidney disease (ORPHA:730, very frequent); Jeune syndrome (ORPHA:474, occasional)
- NFS1: combined oxidative phosphorylation deficiency 52 (OMIM:619386, 2/3)
- HMBS: Acute intermittent porphyria (ORPHA:79276, frequent)
- MMP1: Autosomal recessive generalized dystrophic epidermolysis bullosa, severe form (ORPHA:79408, occasional)
- NSD1: Sotos syndrome (ORPHA:821, occasional)
- CLCN5: low molecular weight proteinuria with hypercalciuric nephrocalcinosis (OMIM:308990); Dent disease type 1 (OMIM:300009); X-linked recessive hypophosphatemic rickets (OMIM:300554); 1 more
- PBX1: congenital anomalies of kidney and urinary tract syndrome with or without hearing loss, abnormal ears, or developmental delay (OMIM:617641, very rare)
- MME: Congenital membranous nephropathy due to fetomaternal anti-neutral endopeptidase alloimmunization (ORPHA:69063, frequent)
- IRF5 (interferon regulatory factor 5): Diffuse cutaneous systemic sclerosis (ORPHA:220393, occasional)
- KIAA0753: Jeune syndrome (ORPHA:474, occasional)
- GTF2IRD1: Williams syndrome (ORPHA:904, frequent)
- CCR6 (C-C motif chemokine receptor 6): Diffuse cutaneous systemic sclerosis (ORPHA:220393, occasional)
- DZIP1L: Autosomal recessive polycystic kidney disease (ORPHA:731, frequent)
- LCAT: Norum disease (OMIM:245900)
- WDR73: Galloway-Mowat syndrome 1 (OMIM:251300); CAMOS syndrome (ORPHA:83472, frequent)
- FANCD2: Fanconi anemia (ORPHA:84, occasional)
- BRD4: Cornelia de Lange syndrome (ORPHA:199, occasional)
- SAA1: AA amyloidosis (ORPHA:85445, occasional)
- FN1: Fibronectin glomerulopathy (ORPHA:84090, very frequent); glomerulopathy with fibronectin deposits 2 (OMIM:601894)
- PKHD1: polycystic kidney disease 4 (OMIM:263200); Autosomal recessive polycystic kidney disease (ORPHA:731, frequent)
- MOCOS: xanthinuria type II (OMIM:603592, occasional)
- ERCC4: Cockayne syndrome type 1 (ORPHA:90321, occasional); Fanconi anemia (ORPHA:84, occasional); XFE progeroid syndrome (OMIM:610965, 1/1)
- TMEM216: Joubert syndrome 2 (OMIM:608091, 2/13); Joubert syndrome with oculorenal defect (ORPHA:2318, occasional)
- COG1: COG1-congenital disorder of glycosylation (OMIM:611209, 1/2)
- TMEM231: Joubert syndrome with oculorenal defect (ORPHA:2318, occasional)
- FBXO22: Tayoun-Maawali syndrome (OMIM:621184, 2/15)
- RET: Sporadic pheochromocytoma/secreting paraganglioma (ORPHA:276621, occasional); Hereditary pheochromocytoma-paraganglioma (ORPHA:29072, occasional)
- TMEM260: structural heart defects and renal anomalies syndrome (OMIM:617478)
- LDHA: glycogen storage disease due to lactate dehydrogenase M-subunit deficiency (OMIM:612933)
- ELN: Williams syndrome (ORPHA:904, frequent); Williams-Beuren syndrome (OMIM:194050)
- NLRP3: Muckle-Wells syndrome (OMIM:191900)
- HPRT1: hypoxanthine guanine phosphoribosyltransferase partial deficiency (OMIM:300323); Hypoxanthine guanine phosphoribosyltransferase partial deficiency (ORPHA:79233, occasional); Lesch-Nyhan syndrome (ORPHA:510, frequent)
- CDC73: Parathyroid carcinoma (ORPHA:143, occasional); Hyperparathyroidism-jaw tumor syndrome (ORPHA:99880, occasional); Familial isolated hyperparathyroidism (ORPHA:99879, occasional)
- P4HA2 (prolyl 4-hydroxylase subunit alpha 2): Giant cell arteritis (ORPHA:397, occasional)
- UBAC2: Behçet disease (ORPHA:117, occasional)
- BBS9: Bardet-Biedl syndrome 9 (OMIM:615986, 1/3)
- CLCNKA (chloride voltage-gated channel Ka): Bartter disease type 4B (OMIM:613090)
- CLCNKB: Bartter disease type 4B (OMIM:613090)
- PSKH1: cholestasis, progressive familial intrahepatic, 13 (OMIM:620962, 1/1)
- PAX6: WAGR syndrome (OMIM:194072, 10/46)
- ASL: Argininosuccinic aciduria (ORPHA:23, occasional)
- PKD1: Autosomal dominant polycystic kidney disease (ORPHA:730, very frequent); polycystic kidney disease 1 (OMIM:173900)
- VHL: Sporadic pheochromocytoma/secreting paraganglioma (ORPHA:276621, occasional); Hereditary pheochromocytoma-paraganglioma (ORPHA:29072, occasional)
- SIX5: BOR syndrome (ORPHA:107, occasional); branchiootorenal syndrome 2 (OMIM:610896, 1/4)
- EYA1: BOR syndrome (ORPHA:107, occasional)
- HDAC8: Cornelia de Lange syndrome (ORPHA:199, occasional)
- NIPBL: Cornelia de Lange syndrome (ORPHA:199, occasional)
- BTNL2: Sarcoidosis (ORPHA:797, occasional)
- FANCG: Fanconi anemia (ORPHA:84, occasional)
- SDHC: Hereditary pheochromocytoma-paraganglioma (ORPHA:29072, occasional)
- FAM20A: amelogenesis imperfecta type 1G (OMIM:204690); Enamel-renal syndrome (ORPHA:1031, frequent)
- BNC2: Posterior urethral valve (ORPHA:93110, occasional)
- GRHPR: primary hyperoxaluria type 2 (OMIM:260000, 1/4); Primary hyperoxaluria type 2 (ORPHA:93599, occasional)
- C3: complement component 3 deficiency (OMIM:613779)
- INPP5E (inositol polyphosphate-5-phosphatase E): Joubert syndrome with hepatic defect (ORPHA:1454, occasional)
- TMEM270: Williams syndrome (ORPHA:904, frequent)
- MYH9: MYH9-related syndromic thrombocytopenia (ORPHA:182050, frequent)
- ANKS6: nephronophthisis 16 (OMIM:615382, 7/7)
- CAV1 (caveolin 1): Diffuse cutaneous systemic sclerosis (ORPHA:220393, occasional)
- HPS1: Hermansky-Pudlak syndrome 1 (OMIM:203300)
- FKBP6 (FKBP prolyl isomerase family member 6 (inactive)): Williams syndrome (ORPHA:904, frequent)
- CC2D2A: Joubert syndrome with oculorenal defect (ORPHA:2318, occasional); Joubert syndrome with hepatic defect (ORPHA:1454, occasional)
- COL7A1: Autosomal recessive generalized dystrophic epidermolysis bullosa, severe form (ORPHA:79408, occasional)
- DHDDS: retinitis pigmentosa 59 (OMIM:613861); (OMIM:621567, 1/1)
- RMND1: combined oxidative phosphorylation defect type 11 (OMIM:614922, 5/5)
- MMUT: Vitamin B12-unresponsive methylmalonic acidemia type mut0 (ORPHA:289916, occasional); Vitamin B12-unresponsive methylmalonic acidemia type mut- (ORPHA:79312, occasional)
- COL4A4: Autosomal recessive Alport syndrome (ORPHA:88919, very frequent); X-linked Alport syndrome (OMIM:301050); autosomal recessive Alport syndrome (OMIM:203780)
- SHPK: Isolated sedoheptulokinase deficiency (ORPHA:440713, frequent)
- DNMT3A: Sporadic pheochromocytoma/secreting paraganglioma (ORPHA:276621, occasional)
- DACT1: Townes-Brocks syndrome (ORPHA:857, frequent)
- XRCC2: Fanconi anemia (ORPHA:84, occasional)
- ACSL4: Alport syndrome-intellectual disability-midface hypoplasia-elliptocytosis syndrome (ORPHA:86818, frequent)
- PGAM2: glycogen storage disease due to phosphoglycerate mutase deficiency (OMIM:261670)
- PIGA: Paroxysmal nocturnal hemoglobinuria (ORPHA:447, occasional)
- CEP290: Bardet-Biedl syndrome 14 (OMIM:615991, 1/1); Joubert syndrome with oculorenal defect (ORPHA:2318, occasional)
- PNPLA6 (patatin like domain 6, lysophospholipase): Laurence-Moon syndrome (ORPHA:2377, frequent)
- FANCI: Fanconi anemia (ORPHA:84, occasional)
- DGKE: Immunoglobulin-mediated membranoproliferative glomerulonephritis (ORPHA:329903, occasional)
- MED12: cholestasis-pigmentary retinopathy-cleft palate syndrome (OMIM:301068, 1/4)
- SMC1A: Cornelia de Lange syndrome (ORPHA:199, occasional)
- TMEM237: Joubert syndrome with renal defect (ORPHA:220497, occasional); Joubert syndrome with oculorenal defect (ORPHA:2318, occasional)
- PAX2: Renal coloboma syndrome (ORPHA:1475, very frequent)
- GPR35: Primary sclerosing cholangitis (ORPHA:171, occasional)
- TMEM67: RHYNS Syndrome (OMIM:602152); Bardet-Biedl syndrome 14 (OMIM:615991, 1/1); Joubert syndrome with hepatic defect (ORPHA:1454, occasional)
- CCN2: Diffuse cutaneous systemic sclerosis (ORPHA:220393, occasional)
- CALR: Budd-Chiari syndrome (ORPHA:131, occasional)
- BICC1: Autosomal dominant polycystic kidney disease (ORPHA:730, very frequent); renal dysplasia, cystic, susceptibility to (OMIM:601331)
- AVPR2: Arginine vasopressin resistance (ORPHA:223, occasional)
- HLA-DPB1: Granulomatosis with polyangiitis (ORPHA:900, occasional)
- EIF2AK3: Wolcott-Rallison syndrome (OMIM:226980); Wolcott-Rallison syndrome (ORPHA:1667, occasional)
- DYNC2H1: Jeune syndrome (ORPHA:474, occasional)
- KARS1: leukoencephalopathy, progressive, infantile-onset, with or without deafness (OMIM:619147, 2/7)
- MLXIPL: Williams-Beuren syndrome (OMIM:194050)
- SALL1: Townes-Brocks syndrome 1 (OMIM:107480); Townes-Brocks syndrome (ORPHA:857, frequent)
- OFD1 (OFD1 centriole and centriolar satellite protein): Orofaciodigital syndrome type 1 (ORPHA:2750, occasional)
- SIX1: BOR syndrome (ORPHA:107, occasional)
- BAZ1B: Williams syndrome (ORPHA:904, frequent)
- RAD51C: Fanconi anemia (ORPHA:84, occasional)
- PGK1: Glycogen storage disease due to phosphoglycerate kinase 1 deficiency (ORPHA:713, occasional); glycogen storage disease due to phosphoglycerate kinase 1 deficiency (OMIM:300653, occasional)
- BRCA1: Fanconi anemia (ORPHA:84, occasional)
- SEMA4D: Primary sclerosing cholangitis (ORPHA:171, occasional)
- DNAJC30: Williams syndrome (ORPHA:904, frequent)
- FANCF: Fanconi anemia (ORPHA:84, occasional)
- TCF4: Primary sclerosing cholangitis (ORPHA:171, occasional)
- GCM2: Familial isolated hyperparathyroidism (ORPHA:99879, occasional)
- FANCB: Fanconi anemia (ORPHA:84, occasional)
- IL23R: Behçet disease (ORPHA:117, occasional)
- STAT4: Behçet disease (ORPHA:117, occasional); Pediatric systemic lupus erythematosus (ORPHA:93552, frequent)
- FAAP100: Fanconi anemia (ORPHA:84, occasional)
- TSC2: Tuberous sclerosis complex (ORPHA:805, occasional)
- SLC34A1: Fanconi renotubular syndrome 2 (OMIM:613388, 2/2)
- STX1A: Williams syndrome (ORPHA:904, frequent)
- SLX4: Fanconi anemia (ORPHA:84, occasional)
- ERAP1: Behçet disease (ORPHA:117, occasional)
- IFT172: Jeune syndrome (ORPHA:474, occasional)
- WDR35: cranioectodermal dysplasia 2 (OMIM:613610)
- CRB2: ventriculomegaly-cystic kidney disease (OMIM:219730)
- CSPP1: Joubert syndrome with Jeune asphyxiating thoracic dystrophy (ORPHA:397715, occasional)
- BRCA2: Fanconi anemia (ORPHA:84, occasional)
- SDHA: Hereditary pheochromocytoma-paraganglioma (ORPHA:29072, occasional)
- KCTD1: scalp-ear-nipple syndrome (OMIM:181270, 5/15)
- LMX1B: Nail-patella-like renal disease (ORPHA:2613, very frequent); Nail-patella syndrome (ORPHA:2614, occasional); nail-patella syndrome (OMIM:161200); 1 more
- NCF1: Williams syndrome (ORPHA:904, frequent)
- MYD88: Waldenström macroglobulinemia (ORPHA:33226, occasional)
- F5: Budd-Chiari syndrome (ORPHA:131, occasional)
- SLC3A1 (solute carrier family 3 member 1): cystinuria (OMIM:220100)
- DYNC2LI1: Jeune syndrome (ORPHA:474, occasional)
- IKZF1: Stevens-Johnson syndrome (ORPHA:36426, occasional)
- SPP1: Pediatric systemic lupus erythematosus (ORPHA:93552, frequent)
- METTL27: Williams syndrome (ORPHA:904, frequent)
- IL12A: Behçet disease (ORPHA:117, occasional)
- BBS10: Bardet-Biedl syndrome 10 (OMIM:615987)
- GANAB: Autosomal dominant polycystic kidney disease (ORPHA:730, very frequent)
- HNF1B: 17q12 microdeletion syndrome (ORPHA:261265, occasional); HNF1B-related autosomal dominant tubulointerstitial kidney disease (ORPHA:93111, very frequent)
- CASP10: Autoimmune lymphoproliferative syndrome (ORPHA:3261, very rare)
- CLIP2 (CAP-Gly domain containing linker protein 2): Williams syndrome (ORPHA:904, frequent)
- ALMS1 (ALMS1 centrosome and basal body associated protein): Alstrom syndrome (OMIM:203800)
- CCR1: Behçet disease (ORPHA:117, occasional)
- DLST: Hereditary pheochromocytoma-paraganglioma (ORPHA:29072, occasional)
- MYCN: Feingold syndrome type 1 (ORPHA:391641, occasional)
- MEN1: Familial isolated hyperparathyroidism (ORPHA:99879, occasional)
- IL12A-AS1: Behçet disease (ORPHA:117, occasional)
- SDHB: Sporadic pheochromocytoma/secreting paraganglioma (ORPHA:276621, occasional); Hereditary pheochromocytoma-paraganglioma (ORPHA:29072, occasional)
- COL4A5: X-linked Alport syndrome (ORPHA:88917, frequent); X-linked Alport syndrome (OMIM:301050)
- FANCE: Fanconi anemia (ORPHA:84, occasional)
- OCLN: pseudo-TORCH syndrome 1 (OMIM:251290, occasional)
- HSD11B2: Apparent mineralocorticoid excess (ORPHA:320, occasional)
- BSND: Bartter disease type 4A (OMIM:602522)
- DNASE1L3: Hypocomplementemic urticarial vasculitis (ORPHA:36412, frequent)
- KIF1B: Hereditary pheochromocytoma-paraganglioma (ORPHA:29072, occasional)
- CLPB (ClpB family mitochondrial disaggregase): 3-methylglutaconic aciduria-neonatal cataract-neurologic involvement-congenital neutropenia syndrome (ORPHA:445038, occasional)
- CD2AP: focal segmental glomerulosclerosis 3, susceptibility to (OMIM:607832)
- TBX1: DiGeorge syndrome (OMIM:188400, 8/78)
- MT-TT (mitochondrially encoded tRNA threonine): Lethal infantile mitochondrial myopathy (ORPHA:254857, frequent)
- CHD4: Sifrim-Hitz-Weiss syndrome (OMIM:617159, 1/5)
- GTF2I: Williams syndrome (ORPHA:904, frequent)
- XIAP: X-linked lymphoproliferative disease due to XIAP deficiency (ORPHA:538934, occasional)
- FH (fumarate hydratase): Hereditary pheochromocytoma-paraganglioma (ORPHA:29072, occasional)
- CTNS: nephropathic cystinosis (OMIM:219800, 28/38); Juvenile nephropathic cystinosis (ORPHA:411634, frequent)
- ELP1 (elongator acetyltransferase complex subunit 1): Familial dysautonomia (ORPHA:1764, occasional)
- HLA-DRB1: Giant cell arteritis (ORPHA:397, occasional); Sarcoidosis (ORPHA:797, occasional); Diffuse cutaneous systemic sclerosis (ORPHA:220393, occasional)
- GSN (gelsolin): Finnish type amyloidosis (OMIM:105120)
- LHX1: 17q12 microdeletion syndrome (ORPHA:261265, occasional)
- MAFB: multicentric carpo-tarsal osteolysis with or without nephropathy (OMIM:166300, 15/19)
- CLDN10: HELIX syndrome (OMIM:617671)
- SAT1: Pediatric systemic lupus erythematosus (ORPHA:93552, frequent)
- AMMECR1: Alport syndrome-intellectual disability-midface hypoplasia-elliptocytosis syndrome (ORPHA:86818, frequent)
- CTLA4 (cytotoxic T-lymphocyte associated protein 4): Granulomatosis with polyangiitis (ORPHA:900, occasional)
- LPIN1: Genetic recurrent myoglobinuria (ORPHA:99845, frequent)
- WDR19: Jeune syndrome (ORPHA:474, occasional)
- SCARB2: action myoclonus-renal failure syndrome (OMIM:254900, 2/2)
- DYNC2I1: Jeune syndrome (ORPHA:474, occasional)
- MDM2 (MDM2 proto-oncogene): lessel-kubisch syndrome (OMIM:618681, 1/1)
- SCNN1B: Liddle syndrome 1 (OMIM:177200, 1/3); Liddle syndrome (ORPHA:526, frequent)
- HLA-DPA1: Granulomatosis with polyangiitis (ORPHA:900, occasional)
- NPHP3: Renal-hepatic-pancreatic dysplasia (ORPHA:294415, frequent); nephronophthisis 3 (OMIM:604387); Renal-Hepatic-Pancreatic Dysplasia 1 (OMIM:208540, 2/2)
- ACBD6: neurodevelopmental disorder with progressive movement abnormalities (OMIM:620785, 1/45)
- FANCC: Fanconi anemia (ORPHA:84, occasional)
- IL36RN: Generalized pustular psoriasis (ORPHA:247353, occasional)
- RAD21: Cornelia de Lange syndrome (ORPHA:199, occasional)
- IFNG: Tuberous sclerosis complex (ORPHA:805, occasional)
- GATA3 (GATA binding protein 3): Hypoparathyroidism-sensorineural deafness-renal disease syndrome (ORPHA:2237, frequent)
- SLC41A1: nephronophthisis-like nephropathy 2 (OMIM:619468, 1/2)
- TBL2: Williams syndrome (ORPHA:904, frequent)
- STOX1 (storkhead box 1): Preeclampsia (ORPHA:275555, frequent)
- FANCL: Fanconi anemia (ORPHA:84, occasional)
- RAD51: Fanconi anemia (ORPHA:84, occasional)
- NEK8: Autosomal dominant polycystic kidney disease (ORPHA:730, very frequent); Renal-hepatic-pancreatic dysplasia (ORPHA:294415, frequent); polycystic kidney disease 8 (OMIM:620903, 1/1)
- LAMB2 (laminin subunit beta 2): LAMB2-related infantile-onset nephrotic syndrome (OMIM:614199, 6/6); Pierson syndrome (ORPHA:2670, frequent)
- BUD23: Williams syndrome (ORPHA:904, frequent)
- NPHS1: congenital nephrotic syndrome, Finnish type (OMIM:256300)
- MAX: Hereditary pheochromocytoma-paraganglioma (ORPHA:29072, occasional)
- IFT56: biliary, renal, neurologic, and skeletal syndrome (OMIM:619534, 2/6)
- MMACHC: Methylmalonic acidemia with homocystinuria, type cblC (ORPHA:79282, occasional); methylmalonic aciduria and homocystinuria type cblC (OMIM:277400)
- ALG1: ALG1-CDG (ORPHA:79327, occasional)
- ITGA3: epidermolysis bullosa, junctional 7, with interstitial lung disease and nephrotic syndrome (OMIM:614748)
- SDHD: Sporadic pheochromocytoma/secreting paraganglioma (ORPHA:276621, occasional); Hereditary pheochromocytoma-paraganglioma (ORPHA:29072, occasional)
- RFWD3: Fanconi anemia (ORPHA:84, occasional)
- CEP120: Jeune syndrome (ORPHA:474, occasional)
- FLT1: Preeclampsia (ORPHA:275555, frequent)
- IFNGR1 (interferon gamma receptor 1): Behçet disease (ORPHA:117, occasional)
- SLC7A9: cystinuria (OMIM:220100)
- HRAS: Costello syndrome (OMIM:218040, occasional)
- SLC37A4: glycogen storage disease Ib (OMIM:232240)
- MAPKBP1: nephronophthisis 20 (OMIM:617271, 8/8)
- C4A: Behçet disease (ORPHA:117, occasional)
- KMT2D: Kabuki syndrome 1 (OMIM:147920, 1/1)
- FUZ: Caudal regression syndrome (ORPHA:3027, occasional)
- SLC25A11: Hereditary pheochromocytoma-paraganglioma (ORPHA:29072, occasional)
- ALG9: Autosomal dominant polycystic kidney disease (ORPHA:730, very frequent)
- LRIG2: urofacial syndrome 2 (OMIM:615112, 1/5); Urofacial syndrome (ORPHA:2704, occasional)
- ALG5: Autosomal dominant polycystic kidney disease (ORPHA:730, very frequent); polycystic kidney disease 7 (OMIM:620056, 10/19)
- CFI: complement factor I deficiency (OMIM:610984)
- AP1S3: Generalized pustular psoriasis (ORPHA:247353, occasional)
- EIF4H (eukaryotic translation initiation factor 4H): Williams syndrome (ORPHA:904, frequent)
- HPSE2: Urofacial syndrome (ORPHA:2704, occasional)
- EHMT1: Kleefstra syndrome due to 9q34 microdeletion (ORPHA:96147, occasional)
- COL4A3: Autosomal recessive Alport syndrome (ORPHA:88919, very frequent); Alport syndrome 3b, autosomal recessive (OMIM:620536, 6/6); X-linked Alport syndrome (OMIM:301050); 1 more
- IL10: Behçet disease (ORPHA:117, occasional)
- RPGRIP1L: Joubert syndrome with renal defect (ORPHA:220497, occasional); Joubert syndrome with hepatic defect (ORPHA:1454, occasional); COACH Syndrome 3 (OMIM:619113, 2/2)
- EPAS1 (endothelial PAS domain protein 1): Sporadic pheochromocytoma/secreting paraganglioma (ORPHA:276621, occasional)
- PRDX1: methylmalonic aciduria and homocystinuria type cblC (OMIM:277400)
- MT-CO1: Genetic recurrent myoglobinuria (ORPHA:99845, frequent)
- PALB2: Fanconi anemia (ORPHA:84, occasional)
- AP2S1: familial hypocalciuric hypercalcemia 3 (OMIM:600740, occasional)
- FAS: Autoimmune lymphoproliferative syndrome (ORPHA:3261, very rare); Behçet disease (ORPHA:117, occasional)
- TSC1: Tuberous sclerosis complex (ORPHA:805, occasional)
- TLR4: Behçet disease (ORPHA:117, occasional)
- TMEM138: Joubert syndrome with oculorenal defect (ORPHA:2318, occasional)
- ZNF592: CAMOS syndrome (ORPHA:83472, frequent)
- ERCC6: Cockayne syndrome type 3 (ORPHA:90324, occasional); Cockayne syndrome type 1 (ORPHA:90321, occasional); Cockayne syndrome type 2 (OMIM:133540)
- UMOD: familial juvenile hyperuricemic nephropathy type 1 (OMIM:162000, 12/12)
- NOTCH2: Alagille syndrome due to a NOTCH2 point mutation (OMIM:610205)
- STS: Syndromic recessive X-linked ichthyosis (ORPHA:281090, occasional)
- ATP2A2: Rhabdomyolysis 2 (OMIM:621236, 4/9)
- ALDOB: Hereditary fructose intolerance (ORPHA:469, occasional)
- PRTN3: Granulomatosis with polyangiitis (ORPHA:900, occasional)
- KCNE5 (potassium voltage-gated channel subfamily E regulatory subunit 5): Alport syndrome-intellectual disability-midface hypoplasia-elliptocytosis syndrome (ORPHA:86818, frequent)
- BRIP1: Fanconi anemia (ORPHA:84, occasional)
- CLDN16: renal hypomagnesemia 3 (OMIM:248250, 32/32)
- HLA-B: Giant cell arteritis (ORPHA:397, occasional); Behçet disease (ORPHA:117, occasional); Stevens-Johnson syndrome (ORPHA:36426, occasional)
- GTF2IRD2: Williams syndrome (ORPHA:904, frequent)
- FANCM: Fanconi anemia (ORPHA:84, occasional)
- NF1: Hereditary pheochromocytoma-paraganglioma (ORPHA:29072, occasional)
- TMEM127: Hereditary pheochromocytoma-paraganglioma (ORPHA:29072, occasional)
- ALDH4A1: Hyperprolinemia type 2 (ORPHA:79101, occasional)
- MAU2: Cornelia de Lange syndrome (ORPHA:199, occasional)
- LYZ (lysozyme): hereditary systemic amyloidosis 5 (OMIM:620658, 4/4)
- BBIP1: Bardet-Biedl syndrome 18 (OMIM:615995, 1/1)
- FXYD2: renal hypomagnesemia 2 (OMIM:154020, occasional)
- HBB: sickle cell disease (OMIM:603903)
- KDM6A: Kabuki syndrome 1 (OMIM:147920, 1/1)
- AQP2: Arginine vasopressin resistance (ORPHA:223, occasional)

Genes in whose patients this phenotype was looked for and not seen (4):
- AMN (amnion associated transmembrane protein): Imerslund-Grasbeck syndrome type 2 (OMIM:618882, 0/8)
- CUBN (cubilin): proteinuria, chronic benign (OMIM:618884, 0/39)
- EHHADH : Fanconi renotubular syndrome 3 (OMIM:615605, 0/11)
- PPFIA3 (PPFI scaffold protein A3): PPFIA3-related neurodevelopmental disorder (OMIM:621122, 0/2)

Further genes annotated to more specific terms (133):
EHHADH, NUP37, RYR1, THBD, TP53RK, TCN2, NOD2, B2M, NPHP4, PYGM, JAG1, POLRMT, NOS1AP, STAT2, NUP93, AMOTL1, TPRKB, LAGE3, GCDH, CCND1, ZMPSTE24, MYOCD, OAS2, EMP2, YRDC,
TRIM32, INF2, CEP83, ZNF699, OSGEP, NUP205, TMEM126B, LAMA5, MAGI2, LZTFL1, TTC8, SH2B1, MKKS, CILK1, KANK2, PKDCC, ACP5, FAN1, BBS1, PRKCD, EXOC3L2, CD46, SLC26A1, IFT54, SLC22A12,
AHI1, SEL1L, BBS4, MT-ATP8, ARL6, EBF3, APOL1, CHRNA3, APOA1, BBS2, HELLPAR, SARS2, IFT43, NUP107, CACNA1S, ANKFY1, SLC4A2, NUP160, NUP133, CFHR3, PLCE1, CD151, CD81, COQ8B, TRPC6,
REN, ACTN4, CFHR1, COL4A6, PTPRO, GLIS2, DSTYK, APOA4, SPRY2, MKS1, ARHGAP24, NTRK1, SRCAP, TBC1D8B, NPHS2, ARHGDIA, BBS5, ADIPOQ, PLD4, BBS12, HNRNPK, IFT74, KYNU, NUP85, IQCB1,
SLC7A7, CEP19, IFT122, CFAP418, CFB, WDPCP, GAPVD1, ROBO1, PPOX, ANTXR1, ANLN, CEP164, PUS3, INVS, DCDC2, MYO1E, BBS7, NDUFAF6, ALDOA, SCLT1, RRM2B, SCAPER, SLC2A9, SGPL1, MUC1,
CFH, DAAM2, COQ6, CLDN19, SEC61A1, MT-TL1, AVIL, XPNPEP3

Phenotype: Renal insufficiency
A reduction in the level of performance of the kidneys in areas of function comprising the concentration of urine, removal of wastes, the maintenance of electrolyte balance, homeostasis of blood pressure, and calcium metabolism.
Identifier: HP:0000083
Synonyms: Renal failure; Renal failure in adulthood
Parent terms: is a Abnormal renal physiology
Child terms with annotated genes: Acute kidney injury (48); Chronic kidney disease (206)
